Disease: Narcolepsy type 1
Species: Homo sapiens
Database: Orphanet rare diseases and associated genes
Description: A rare neurologic disease characterized by excessive daytime sleepiness associated with uncontrollable sleep urges and cataplexy (sudden loss of muscle tone while awake, often triggered by pleasant emotions).
Identifier: ORPHA:2073
Parent terms: is a Narcolepsy

Associated genes (8):
- MOG (myelin oligodendrocyte glycoprotein): major susceptibility factor, PMID:21907016
- TNFSF4 (TNF superfamily member 4): major susceptibility factor, PMID:23459209
- HLA-DRB1 (major histocompatibility complex, class II, DR beta 1): major susceptibility factor, PMID:18706091 PMID:19410508
- ZNF365 (zinc finger protein 365): major susceptibility factor, PMID:24204295
- HLA-DQB1 (major histocompatibility complex, class II, DQ beta 1): major susceptibility factor, PMID:18706091
- HCRT (hypocretin neuropeptide precursor): major susceptibility factor, PMID:10973318 PMID:23643651
- CTSH (cathepsin H): major susceptibility factor, PMID:23459209
- P2RY11 (purinergic receptor P2Y11): major susceptibility factor, PMID:24204295
